Gene list: CD4
Species: Homo sapiens
Database: Harmonizome dataset Pathway Commons Protein-Protein Interactions
Description: CD4 molecule. This gene encodes a membrane glycoprotein of T lymphocytes that interacts with major histocompatibility complex class II antigenes and is also a receptor for the human immunodeficiency virus. This gene is expressed not only in T lymphocytes, but also in B cells, macrophages, and granulocytes. It is also expressed in specific regions of the brain. The protein functions to initiate or augment the early phase of T-cell activation, and may function as an important mediator of indirect neuronal damage in infectious and immune-mediated diseases of the central nervous system. Multiple alternatively spliced transcript variants encoding different isoforms have been identified in this gene. [provided by RefSeq, Aug 2010] (NCBI Entrez Gene Database, 920)
Link: http://www.ncbi.nlm.nih.gov/gene/920
Set type: interacting protein
Association: protein-protein associations from low-throughput or high-throughput protein-protein interaction data
Measurement: association by data aggregation

Genes (166):
ABCB1, ACTB, ADRB2, ANXA1, ANXA2, ANXA6, ATP5F1A, BTRC, CALM1, CAMK2A, CBL, CCR5, CD2, CD247, CD274, CD28, CD38, CD3D, CD3E, CD3G, CD44, CD5, CD53, CD80, CD81,
CD82, CD86, CSK, CSNK1A1, CTSD, CXCL12, CXCR4, DBNL, DDX3X, DDX5, DHRS2, DPP4, EEF1B2, EIF3B, EIF3C, EIF3D, EIF3E, EIF3I, EIF3K, EIF3M, EIF4A2, ENO1, EPS15, FARSB, FCGR3A,
FKBP1A, FYB1, GAPDH, GNAI1, GNAI2, GNAI3, GNAO1, GNAZ, GNB1, GNG2, GRAP2, H2BC7, HGS, HLA-DPA1, HLA-DQA2, HLA-DQB1, HNRNPA1, HNRNPA2B1, HNRNPD, HNRNPH1, HSP90AA1, HSP90AB1, HSPA8, HSPD1, IL16,
IL2RA, INPPL1, ITK, KCNAB2, KPNB1, LAT, LCK, LCP2, LGALS1, LRPPRC, MAP4K1, MAPK1, MAPK14, MAPK3, MARCHF4, MME, MYL12A, MYL6, NFATC2, NFATC3, NOS3, NPM1, NR3C1, NUCLEOLIN, PAG1,
PDCD1, PDCD1LG2, PHB1, PI4KA, PIK3R1, PIP, PLCG1, PPP3CB, PRKCA, PRKCB, PRKCD, PRKCG, PRKCQ, PTK2, PTK2B, PTPN11, PTPN6, PTPRC, RACK1, RAN, RANBP9, RASGRP2, RGS1, RPL11, RPL18,
RPL22, RPL7, RPL7A, RPLP0, RPLP1, RPS10, RPS12, RPS13, RPS18, RPS19, RPS24, RPS3A, RPS4X, RPS7, RPS8, RPS9, RPSA, SELL, SHC1, SPG21, SPHK1, SSRP1, STUB1, SYK, TFRC,
TNFRSF10A, TNPO1, TUBA1A, TUBB, UBB, UBC, UBL7, UNC119, VAV1, VCP, VDAC1, VDAC2, VDAC3, VIM, YBX1, ZAP70
